Organism: Homo sapiens
Source: Harmonizome dataset GO Molecular Function Annotations 2015
Set type: molecular function

Genes (20):
- A4GALT (alpha 1,4-galactosyltransferase (P1PK blood group))
- ABO (ABO, alpha 1-3-N-acetylgalactosaminyltransferase and alpha 1-3-galactosyltransferase)
- B3GALNT1 (beta-1,3-N-acetylgalactosaminyltransferase 1 (Globoside blood group))
- B3GALT1 (beta-1,3-galactosyltransferase 1)
- B3GALT2 (beta-1,3-galactosyltransferase 2)
- B3GALT4 (beta-1,3-galactosyltransferase 4)
- B3GALT5 (beta-1,3-galactosyltransferase 5)
- B3GALT6 (beta-1,3-galactosyltransferase 6)
- B3GAT1 (beta-1,3-glucuronyltransferase 1)
- B4GALT1 (beta-1,4-galactosyltransferase 1)
- B4GALT2 (beta-1,4-galactosyltransferase 2)
- B4GALT3 (beta-1,4-galactosyltransferase 3)
- B4GALT4 (beta-1,4-galactosyltransferase 4)
- B4GALT7 (beta-1,4-galactosyltransferase 7)
- COLGALT1 (collagen beta(1-O)galactosyltransferase 1)
- COLGALT2 (collagen beta(1-O)galactosyltransferase 2)
- LALBA (lactalbumin alpha)
- PLOD3 (procollagen-lysine,2-oxoglutarate 5-dioxygenase 3)
- UGT8 (UDP glycosyltransferase 8)
- WDFY3 (WD repeat and FYVE domain containing 3)

Gene set: udp-galactosyltransferase activity
Catalysis of the transfer of a galactose group from UDP-galactose to an acceptor molecule. (Gene Ontology, GO_0035250)
Link: http://amigo.geneontology.org/amigo/term/GO:0035250
